Organism: Homo sapiens
Source: Enrichr library Rummagene signatures
Set type: gene sets mined from supplementary tables of open-access papers
Resource: https://rummagene.com/

Labelled up (70):
- PF4 (platelet factor 4)
- RIPPLY2 (ripply transcriptional repressor 2)
- NGF (nerve growth factor)
- HEY1 (hes related family bHLH transcription factor with YRPW motif 1)
- DLL4 (delta like canonical Notch ligand 4)
- VWC2L (von Willebrand factor C domain containing 2 like)
- MEF2C (myocyte enhancer factor 2C)
- NCK2 (NCK adaptor protein 2)
- PAX6 (paired box 6)
- YBX1 (Y-box binding protein 1)
- MEIS3P2 (Meis homeobox 3 pseudogene 2)
- TWIST1 (twist family bHLH transcription factor 1)
- NANOS1 (nanos C2HC-type zinc finger 1)
- NDUFA13 (NADH:ubiquinone oxidoreductase subunit A13)
- MAPRE3 (microtubule associated protein RP/EB family member 3)
- MEIS3P1 (Meis homeobox 3 pseudogene 1)
- NEUROD1 (neuronal differentiation 1)
- LGALS9B (galectin 9B)
- PRKD1 (protein kinase D1)
- SOX12 (SRY-box transcription factor 12)
- TXK (TXK tyrosine kinase)
- TSHZ1 (teashirt zinc finger homeobox 1)
- ZCCHC18 (zinc finger CCHC-type containing 18)
- HLX (H2.0 like homeobox)
- MAP2K5 (mitogen-activated protein kinase kinase 5)
- ZFP36L2 (ZFP36 like 2 zinc finger CCCH-type)
- MLXIPL (MLX interacting protein like)
- OSR2 (odd-skipped related transciption factor 2)
- TXN (thioredoxin)
- NR6A1 (nuclear receptor subfamily 6 group A member 1)
- NPM1 (nucleophosmin 1)
- TLR4 (toll like receptor 4)
- TCF21 (transcription factor 21)
- ZCCHC12 (zinc finger CCHC-type containing 12)
- SNAI2 (snail family transcriptional repressor 2)
- THRSP (thyroid hormone responsive)
- INS (insulin)
- TSPYL2 (TSPY like 2)
- RORB (RAR related orphan receptor B)
- NPAS3 (neuronal PAS domain protein 3)
- SSBP3 (single stranded DNA binding protein 3)
- PHGDH (phosphoglycerate dehydrogenase)
- PHB2 (prohibitin 2)
- NOVA1 (NOVA alternative splicing regulator 1)
- HYAL2 (hyaluronidase 2)
- INSM1 (INSM transcriptional repressor 1)
- CCNQ (cyclin Q)
- NKX2-2 (NK2 homeobox 2)
- SERPINE2 (serpin family E member 2)
- SRF (serum response factor)
- SUSD4 (sushi domain containing 4)
- PIK3R2 (phosphoinositide-3-kinase regulatory subunit 2)
- LGALS9 (galectin 9)
- FGF7 (fibroblast growth factor 7)
- STK40 (serine/threonine kinase 40)
- PPP1CA (protein phosphatase 1 catalytic subunit alpha)
- TLE2 (TLE family member 2, transcriptional corepressor)
- USP2 (ubiquitin specific peptidase 2)
- PCBP3 (poly(rC) binding protein 3)
- TAGLN3 (transgelin 3)
- RPS6KA5 (ribosomal protein S6 kinase A5)
- MEIS3 (Meis homeobox 3)
- PSMC2 (proteasome 26S subunit, ATPase 2)
- PF4V1 (platelet factor 4 variant 1)
- SSBP4 (single stranded DNA binding protein 4)
- TRIM6 (tripartite motif containing 6)
- LGALS9C (galectin 9C)
- LDB2 (LIM domain binding 2)
- PRKACA (protein kinase cAMP-activated catalytic subunit alpha)
- SLIT3 (slit guidance ligand 3)

Gene set: PMC6547541-13059 2019 1713 MOESM2 ESM.xlsx-PageRank UP-Unnamed 25
Study: PMC6547541
